Compounds and their targets, DrugCentral
Organism: Rattus norvegicus

nalfurafine: Oprd1 (pKi 9.43; gpcr); Oprk1 (pEC50 9.3; gpcr)
sulbentine: Oprm1 (pIC50 4.55; gpcr); Oprd1 (pIC50 4.54; gpcr)
remifentanil: Oprm1 (pIC50 9.22; gpcr)
tramadol: Oprm1 (pKi 5.62; gpcr)
oxycodone: Oprm1 (pKi 7.36; gpcr); Oprd1 (pKi 5.96; gpcr); Oprk1 (pKi 5.58; gpcr)
eluxadoline: Oprm1 (pKi 9.05; gpcr); Oprd1 (pKi 8.89; gpcr)
nalmefene: Oprm1 (pKi 9.54; gpcr); Oprd1 (pKi 8.47; gpcr)
buprenorphine: Oprm1 (pKi 9.89; gpcr); Oprd1 (pKi 9.32; gpcr)
conivaptan: Oxtr (pKi 7.35; gpcr); Avpr2 (pKi 8.52; gpcr); Avpr1a (pKi 9.32; gpcr)
atosiban: Oxtr (pKi 7.4; gpcr)
demoxytocin: Oxtr (pKi 9.05; gpcr)
oxytocin: Oxtr (pKi 9.05; gpcr); Avpr2 (pKi 7.21; gpcr); Avpr1a (agonist; pKi 6.1; gpcr)
ticagrelor: P2ry12 (pIC50 5.38; gpcr)
uridine triphosphate: P2ry4 (agonist; pEC50 5.6; gpcr)
imatinib: Pdgfrb (pIC50 6.79; kinase)
levamisole: Pgrmc1 (pKi 5.568; membrane receptor)
ticlopidine: Pgrmc1 (pKi 5.697; membrane receptor); Abcb11 (pIC50 4.31; transporter)
bupropion: Pgrmc1 (pKi 5.846; membrane receptor); Slc6a3 (pIC50 5.91; transporter)
pramocaine: Pgrmc1 (pKi 6.199; membrane receptor)
butenafine: Pgrmc1 (pKi 6.805; membrane receptor)
benzethonium: Pgrmc1 (pKi 7.155; membrane receptor)
bromhexine: Pgrmc1 (pKi 7.444; membrane receptor)
terbinafine: Pgrmc1 (pKi 7.662; membrane receptor); Sqle (pIC50 4.03; enzyme)
alpelisib: Pik3cb (pIC50 5.66; kinase)
camostat: Plg (pIC50 5.58; enzyme)
ramatroban: Ptgdr2 (antagonist; pIC50 7.3; gpcr)
sulprostone: Ptger3 (agonist; pEC50 9.38; gpcr); Ptger1 (agonist; pKi 7; gpcr)
enprostil: Ptger3 (agonist; pKi 7.13; gpcr); Ptger1 (agonist; pKi 6.7; gpcr)
selexipag: Ptgir (agonist; pKi 5.68; gpcr)
beraprost: Ptgir (agonist; pKi 7.72; gpcr)
pranoprofen: Ptgs1 (pIC50 6.41; enzyme)
esflurbiprofen: Ptgs1 (pIC50 7.52; enzyme)
phenylbutazone: Ptgs2 (pIC50 4.82; enzyme); Ptgs1 (pIC50 4.82; enzyme)
celecoxib: Ptgs2 (pIC50 5.96; enzyme); Ptgs1 (pIC50 4.85; enzyme)
rofecoxib: Ptgs2 (pIC50 6.12; enzyme); Ptgs1 (pIC50 4.94; enzyme)
nepafenac: Ptgs2 (pIC50 7; enzyme); Ptgs1 (pIC50 7; enzyme)
piroxicam: Ptgs2 (pIC50 7; enzyme); Ptgs1 (pIC50 7; enzyme)
teriparatide: Pth2r (agonist; pIC50 6.3; gpcr); Pth1r (agonist; pIC50 8.7; gpcr)
aliskiren: Ren1 (pIC50 7.1; enzyme)
fasudil: Rock2 (pIC50 5.72; kinase)
